Organism: Homo sapiens
Source: Enrichr library GlyGen Glycosylated Proteins 2022
Set type: proteins carrying a glycan
Resource: https://www.glygen.org/

Genes (15):
EGFR, PPT1, LUM, THBS1, BGN, OLFML3, PTGDS, CLU, FBN1, UMOD, CD68, PIP, LAMP1, CELA3B, TMED7

Gene set: G04672QB
